Organism: Mus musculus
Source: Mouse Genome Informatics, Mammalian Phenotype annotations of single-gene genotypes

Genes whose perturbation gives this phenotype (28):
- Abi1 (abl interactor 1): Abi1<tm1Pen>/Abi1<tm1Pen> PMID:21173240
- Actc1 (actin, alpha, cardiac muscle 1): Actc1<tm1Jll>/Actc1<tm1Jll> PMID:14605248
- Adm (adrenomedullin): Adm<tm1Unc>/Adm<tm1Unc> PMID:11149956
- Bin1 (bridging integrator 1): Bin1<tm1Gcp>/Bin1<tm1Gcp> PMID:12773571
- Calcrl (calcitonin receptor-like): Calcrl<tm1Kmca>/Calcrl<tm1Kmca> PMID:16537897
- Des (desmin): Des<tm1Cap>/Des<tm1Cap> PMID:10591032
- Foxh1 (forkhead box H1): Foxh1<tm1Jlw>/Foxh1<tm1Jlw> PMID:15363409
- Foxp1 (forkhead box P1): Foxp1<tm1Eem>/Foxp1<tm1Eem> PMID:15342473
- Fxr1 (FMR1 autosomal homolog 1): Fxr1<tm1Dln>/Fxr1<tm1Dln> PMID:15128702
- Grk2 (G protein-coupled receptor kinase 2): Grk2<tm1Mca>/Grk2<tm1Mca> PMID:8917529
- Hif1a (hypoxia inducible factor 1, alpha subunit): Hif1a<tm1Jhu>/Hif1a<tm1Jhu> PMID:9436976
- Htr2b (5-hydroxytryptamine (serotonin) receptor 2B): Htr2b<tm1Lum>/Htr2b<tm1Lum> PMID:10944220
- Igf2r (insulin-like growth factor 2 receptor): Igf2r<tm1Wag>/Igf2r<+> PMID:7984240; Igf2r<tm1Wag>/Igf2r<tm1Wag> PMID:7984240
- Mybpc3 (myosin binding protein C, cardiac): Mybpc3<tm1.1Jse>/Mybpc3<tm1.1Jse> PMID:10545522
- Myh6 (myosin, heavy polypeptide 6, cardiac muscle, alpha): Myh6<tm1Jse>/Myh6<tm1Jse> PMID:9884344
- Ncoa6 (nuclear receptor coactivator 6): Ncoa6<tm1Pera>/Ncoa6<tm1Pera> PMID:12556486; Ncoa6<tm1Jxu>/Ncoa6<tm1Jxu> PMID:12368298
- Nf1 (neurofibromin 1): Nf1<tm1Fcr>/Nf1<tm1Fcr> PMID:7926784
- Nkx2-5 (NK2 homeobox 5): Nkx2-5<tm1Wehi>/Nkx2-5<tm1Wehi> PMID:7628699
- Notch1 (notch 1): Notch1<tm1Con>/Notch1<tm1Con> PMID:17336907
- Ppp1r13l (protein phosphatase 1, regulatory subunit 13 like): Ppp1r13l<tm1.1Xlu>/Ppp1r13l<tm1.1Xlu> PMID:25691752
- Rbpj (recombination signal binding protein for immunoglobulin kappa J region): Rbpj<tm1Kyo>/Rbpj<tm1Kyo> PMID:17336907
- Ryr2 (ryanodine receptor 2, cardiac): Ryr2<tm1.1Hta>/Ryr2<tm1.1Hta> PMID:9628868
- Sall4 (spalt like transcription factor 4): Sall4<Gt(XE027)Byg>/Sall4<+> PMID:16380715
- Srsf10 (serine and arginine-rich splicing factor 10): Srsf10<tm1Jalm>/Srsf10<tm1Jalm> PMID:19386262
- Tgm2 (transglutaminase 2, C polypeptide): Tgm2<tm1Gml>/Tgm2<tm1Gml> PMID:18250473
- Vcam1 (vascular cell adhesion molecule 1): Vcam1<tm1Roml>/Vcam1<tm1Roml> PMID:7539357
- Xirp2 (xin actin-binding repeat containing 2): Xirp2<tm1Jl>/Xirp2<tm1Jl> PMID:20360251
- Xlch: Xlch/? PMID:18424640

Further genes annotated to more specific terms (13):
- Cmtm3 (CKLF-like MARVEL transmembrane domain containing 3)
- Abl1 (Abl proto-oncogene 1, non-receptor tyrosine kinase)
- Cav3 (caveolin 3)
- Dmd (dystrophin, muscular dystrophy)
- Morf4l1 (mortality factor 4 like 1)
- Tnnc1 (troponin C, cardiac/slow skeletal)
- Fam120b (family with sequence similarity 120, member B)
- Pdgfrb (platelet derived growth factor receptor, beta polypeptide)
- Foxm1 (forkhead box M1)
- Hey2 (hairy/enhancer-of-split related with YRPW motif 2)
- Aars1 (alanyl-tRNA synthetase 1)
- Cav1 (caveolin 1, caveolae protein)
- Csrp3 (cysteine and glycine-rich protein 3)

Phenotype: disorganized myocardium
derangement of the patterned architecture of the myocardium
Identifier: MP:0002190
Synonyms: disorganised myocardium
Parent terms: is a abnormal myocardium layer morphology
Child terms with annotated genes: myocardial fiber disarray (16)
